GO term: regulation of epithelial cell differentiation
Species: Macaca mulatta
Database: Gene Ontology annotations
Description: Any process that modulates the frequency, rate or extent of epithelial cell differentiation.
Identifier: GO:0030856
Parent terms: is a regulation of cell differentiation; is a regulation of multicellular organismal development
Regulates: regulates epithelial cell differentiation
Child terms with annotated genes: negative regulation of epithelial cell differentiation (23); positive regulation of epithelial cell differentiation (41); regulation of polarized epithelial cell differentiation (1); regulation of endothelial cell differentiation (30); regulation of epidermal cell differentiation (42); regulation of hepatocyte differentiation (1); regulation of lung ciliated cell differentiation (2); regulation of odontoblast differentiation (6); regulation of lens fiber cell differentiation (5); regulation of intestinal epithelial cell development (1); regulation of epithelial cell differentiation involved in kidney development (8)
Aspect: biological process
Evidence codes: IBA biological aspect of ancestor

Genes annotated directly (1):
- GATA3 (GATA binding protein 3): involved in, IBA

Further genes annotated to more specific terms (94):
- ABCA12 (ATP binding cassette subfamily A member 12)
- ACVRL1 (activin A receptor like type 1)
- ADD1 (adducin 1)
- AJAP1 (adherens junctions associated protein 1)
- APOLD1 (apolipoprotein L domain containing 1)
- ATOH8 (atonal bHLH transcription factor 8)
- BMP2 (bone morphogenetic protein 2)
- BMP4 (bone morphogenetic protein 4)
- BMP6 (bone morphogenetic protein 6)
- BTG1 (BTG anti-proliferation factor 1)
- CDC45 (cell division cycle 45)
- CDH5 (cadherin 5)
- COPS3 (COP9 signalosome subunit 3)
- CTNNB1 (catenin beta 1)
- CYP27B1 (cytochrome P450 family 27 subfamily B member 1)
- DLL1 (delta like canonical Notch ligand 1)
- DSG1 (desmoglein 1)
- DSG2 (desmoglein 2)
- DSP (desmoplakin)
- ERBIN (erbb2 interacting protein)
- ERRFI1 (ERBB receptor feedback inhibitor 1)
- ETV4 (ETS variant transcription factor 4)
- EXTL3 (exostosin like glycosyltransferase 3)
- F11R (F11 receptor)
- FOXC1 (forkhead box C1)
- FOXE3 (forkhead box E3)
- FOXJ1 (forkhead box J1)
- FOXJ2 (forkhead box J2)
- FOXN1 (forkhead box N1)
- GDF2 (growth differentiation factor 2)
- GDF3 (growth differentiation factor 3)
- IKBKB (inhibitor of nuclear factor kappa B kinase subunit beta)
- IL1B (interleukin 1 beta)
- IPO7 (importin 7)
- JAG1 (jagged canonical Notch ligand 1)
- KDF1 (keratinocyte differentiation factor 1)
- KLF7 (KLF transcription factor 7)
- KRT36 (keratin 36)
- KRT84 (keratin 84)
- LHX1 (LIM homeobox 1)
- LIF (LIF interleukin 6 family cytokine)
- LOC716890 (regenerating islet-derived protein 3-alpha)
- MACROH2A1 (macroH2A.1 histone)
- MACROH2A2 (macroH2A.2 histone)
- MAFF (MAF bZIP transcription factor F)
- MAFG (MAF bZIP transcription factor G)
- MED1 (mediator complex subunit 1)
- MESP1 (mesoderm posterior bHLH transcription factor 1)
- MMP9 (matrix metallopeptidase 9)
- MSX1 (msh homeobox 1)
- NCOA3 (nuclear receptor coactivator 3)
- NUMA1 (nuclear mitotic apparatus protein 1)
- OSR1 (odd-skipped related transcription factor 1)
- OVOL2 (ovo like zinc finger 2)
- OVOL3 (ovo like zinc finger 3)
- PKP1 (plakophilin 1)
- PLCB1 (phospholipase C beta 1)
- PRKCH (protein kinase C eta)
- PROC (protein C, inactivator of coagulation factors Va and VIIIa)
- PROM1 (prominin 1)
- RFX3 (regulatory factor X3)
- ROCK1 (Rho associated coiled-coil containing protein kinase 1)
- ROCK2 (Rho associated coiled-coil containing protein kinase 2)
- S1PR2 (sphingosine-1-phosphate receptor 2)
- S1PR3 (sphingosine-1-phosphate receptor 3)
- SERPINE1 (serpin family E member 1)
- SFN (stratifin)
- SFRP4 (secreted frizzled related protein 4)
- SGPP1 (sphingosine-1-phosphate phosphatase 1)
- SHOC2 (SHOC2 leucine rich repeat scaffold protein)
- SOX9 (SRY-box transcription factor 9)
- SPRED1 (sprouty related EVH1 domain containing 1)
- SPRED2 (sprouty related EVH1 domain containing 2)
- SPRY1 (sprouty RTK signaling antagonist 1)
- SPRY2 (sprouty RTK signaling antagonist 2)
- SRSF6 (serine and arginine rich splicing factor 6)
- STAT1 (signal transducer and activator of transcription 1)
- SULT2B1 (sulfotransferase family 2B member 1)
- TLR9 (toll like receptor 9)
- TMEM100 (transmembrane protein 100)
- TNF (tumor necrosis factor)
- TNFRSF1A (TNF receptor superfamily member 1A)
- TP73 (tumor protein p73)
- TRIM16 (tripartite motif containing 16)
- VCL (vinculin)
- VDR (vitamin D receptor)
- VEGFA (vascular endothelial growth factor A)
- VEZF1 (vascular endothelial zinc finger 1)
- ZBED2 (zinc finger BED-type containing 2)
- ZDHHC21 (zinc finger DHHC-type palmitoyltransferase 21)
- ZEB1 (zinc finger E-box binding homeobox 1)
- ZFP36 (ZFP36 ring finger protein)
- ZFP36L1 (ZFP36 ring finger protein like 1)
- ZNF800 (zinc finger protein 800)
